Organism: Homo sapiens
Source: miEAA, MNDR precursor

microRNAs (12):
- hsa-let-7d
- hsa-let-7g
- hsa-mir-146b
- hsa-mir-155
- hsa-mir-197
- hsa-mir-21
- hsa-mir-214
- hsa-mir-221
- hsa-mir-222
- hsa-mir-223
- hsa-mir-34a
- hsa-mir-381

microRNA set: Inclusion body myositis
